# ovarian

Organism: Homo sapiens
Source: Harmonizome dataset Phosphosite Textmining Biological Term Annotations
Set type: biological term
Association: protein-biological term associations by occurrence of biological term in abstracts of publications describing phosphosite on protein
Measurement: association by text-mining

Genes (105):
- ACACA (acetyl-CoA carboxylase alpha)
- AKT1 (AKT serine/threonine kinase 1)
- AKT2 (AKT serine/threonine kinase 2)
- ATM (ATM serine/threonine kinase)
- AURKA (aurora kinase A)
- AURKB (aurora kinase B)
- BAD (BCL2 associated agonist of cell death)
- BARD1 (BRCA1 associated RING domain 1)
- BIRC5 (baculoviral IAP repeat containing 5)
- BMP15 (bone morphogenetic protein 15)
- BRCA1 (BRCA1 DNA repair associated)
- CAV1 (caveolin 1)
- CCND1 (cyclin D1)
- CDC25C (cell division cycle 25C)
- CDC27 (cell division cycle 27)
- CDH5 (cadherin 5)
- CDK1 (cyclin dependent kinase 1)
- CEP250 (centrosomal protein 250)
- CFL1 (cofilin 1)
- CHEK1 (checkpoint kinase 1)
- CHEK2 (checkpoint kinase 2)
- CLDN3 (claudin 3)
- CREB1 (cAMP responsive element binding protein 1)
- CTTN (cortactin)
- CUL5 (cullin 5)
- CYBA (cytochrome b-245 alpha chain)
- DUSP29 (dual specificity phosphatase 29)
- EGFR (epidermal growth factor receptor)
- EIF4EBP1 (eukaryotic translation initiation factor 4E binding protein 1)
- ERBB2 (erb-b2 receptor tyrosine kinase 2)
- ERBB3 (erb-b2 receptor tyrosine kinase 3)
- FBXO31 (F-box protein 31)
- FHIT (fragile histidine triad diadenosine triphosphatase)
- FOXL2 (forkhead box L2)
- FOXO1 (forkhead box O1)
- FOXO3 (forkhead box O3)
- GAPDH (glyceraldehyde-3-phosphate dehydrogenase)
- GATA4 (GATA binding protein 4)
- GJA1 (gap junction protein alpha 1)
- GSK3A (glycogen synthase kinase 3 alpha)
- GSK3B (glycogen synthase kinase 3 beta)
- H2AX (H2A.X variant histone)
- H3C1 (H3 clustered histone 1)
- IP6K2 (inositol hexakisphosphate kinase 2)
- IRS1 (insulin receptor substrate 1)
- JUND (JunD proto-oncogene, AP-1 transcription factor subunit)
- LIMK1 (LIM domain kinase 1)
- MAP2K4 (mitogen-activated protein kinase kinase 4)
- MAP3K5 (mitogen-activated protein kinase kinase kinase 5)
- MAP3K7 (mitogen-activated protein kinase kinase kinase 7)
- MAPK1 (mitogen-activated protein kinase 1)
- MAPK14 (mitogen-activated protein kinase 14)
- MAPK3 (mitogen-activated protein kinase 3)
- MAPK8 (mitogen-activated protein kinase 8)
- MAPK9 (mitogen-activated protein kinase 9)
- MCL1 (MCL1 apoptosis regulator, BCL2 family member)
- MCM2 (minichromosome maintenance complex component 2)
- MET (MET proto-oncogene, receptor tyrosine kinase)
- MMP14 (matrix metallopeptidase 14)
- MTOR (mechanistic target of rapamycin kinase)
- NBN (nibrin)
- NFKBIA (NFKB inhibitor alpha)
- OTUB1 (OTU deubiquitinase, ubiquitin aldehyde binding 1)
- PAK1 (p21 (RAC1) activated kinase 1)
- PAK2 (p21 (RAC1) activated kinase 2)
- PAK4 (p21 (RAC1) activated kinase 4)
- PGR (progesterone receptor)
- PHF20 (PHD finger protein 20)
- POLR2A (RNA polymerase II subunit A)
- PPP1CA (protein phosphatase 1 catalytic subunit alpha)
- PRKAA1 (protein kinase AMP-activated catalytic subunit alpha 1)
- PSMB6 (proteasome 20S subunit beta 6)
- PTEN (phosphatase and tensin homolog)
- PTK2 (protein tyrosine kinase 2)
- PTK2B (protein tyrosine kinase 2 beta)
- RAF1 (Raf-1 proto-oncogene, serine/threonine kinase)
- RASSF1 (Ras association domain family member 1)
- RB1 (RB transcriptional corepressor 1)
- RBBP8 (RB binding protein 8, endonuclease)
- RBL2 (RB transcriptional corepressor like 2)
- RBM17 (RNA binding motif protein 17)
- RPS6 (ribosomal protein S6)
- RPS6KA3 (ribosomal protein S6 kinase A3)
- RPS6KB1 (ribosomal protein S6 kinase B1)
- SGK1 (serum/glucocorticoid regulated kinase 1)
- SH3BP4 (SH3 domain binding protein 4)
- SMAD2 (SMAD family member 2)
- SMAD3 (SMAD family member 3)
- SMC1A (structural maintenance of chromosomes 1A)
- SPIN1 (spindlin 1)
- SRC (SRC proto-oncogene, non-receptor tyrosine kinase)
- STAT1 (signal transducer and activator of transcription 1)
- STAT3 (signal transducer and activator of transcription 3)
- STAT5A (signal transducer and activator of transcription 5A)
- STAT6 (signal transducer and activator of transcription 6)
- STK4 (serine/threonine kinase 4)
- SYN1 (synapsin I)
- TP53 (tumor protein p53)
- TP63 (tumor protein p63)
- TRPV1 (transient receptor potential cation channel subfamily V member 1)
- UIMC1 (ubiquitin interaction motif containing 1)
- URI1 (URI1 prefoldin like chaperone)
- VASP (vasodilator stimulated phosphoprotein)
- XIAP (X-linked inhibitor of apoptosis)
- YAP1 (Yes1 associated transcriptional regulator)
